Set: PMC7566571-supp 075176.120 Supplemental Tables.xlsx-Supplemental Table S9-Predicted And Up In KO Mice 1
Species: Homo sapiens
Database: Enrichr library Rummagene signatures
Study: PMC7566571
Set type: gene sets mined from supplementary tables of open-access papers
Resource: https://rummagene.com/

Labelled up (71):
ARHGAP35, ARMC5, ATP1B1, B3GALNT1, BAK1, BSN, BTG1, CALU, CAND1, CDK6, CHD7, CNEP1R1, CREB1, CTBP1, DAAM1, DDN, FAIM, FGF9, GAB1, GAB2, GAB4, GPN2, HBP1, HIPK3, HNRNPUL2,
HR, HS2ST1, INO80, INO80D, JAG1, KCMF1, KLF5, KPNB1, LARP1, LPP, LSM11, MECP2, MED13, METAP2, NDST1, NUCLEOLIN, NUP153, PAFAH1B2, PCDH10, PEAK1, PIAS2, RAB2A, RAP1B, RAP1BL, RBMS1,
RNF7, RPS6KA3, RTN3, SCHIP1, SLC35F1, SLC6A9, SON, SPRED2, SRGAP1, SRGAP3, SSR3, SYN1, TAB2, TADA3, TGFA, TSPAN3, TTC39C, UBAP2L, UCK2, USP31, ZC3H4
